Set: HMGCS1
Species: Homo sapiens
Database: Enrichr library BioPlex 2017
Set type: proteins that physically interact with the named protein or belong to its complex
Resource: http://bioplex.hms.harvard.edu/

Genes (12):
- CDK5R1 (cyclin dependent kinase 5 regulatory subunit 1)
- SDC1 (syndecan 1)
- FGB (fibrinogen beta chain)
- CDK15 (cyclin dependent kinase 15)
- MBD5 (methyl-CpG binding domain protein 5)
- OR10H3 (olfactory receptor family 10 subfamily H member 3)
- SLC22A5 (solute carrier family 22 member 5)
- PPP1R14C (protein phosphatase 1 regulatory inhibitor subunit 14C)
- OR5F1 (olfactory receptor family 5 subfamily F member 1)
- SERPINB5 (serpin family B member 5)
- NFYA (nuclear transcription factor Y subunit alpha)
- FSD1 (fibronectin type III and SPRY domain containing 1)
